Transcription factor: HCFC1 (host cell factor C1)
Species: Homo sapiens
Database: TFLink, small-scale evidence

Targets (3):
- E2F1 (E2F transcription factor 1): chromatin immunoprecipitation assay, inferred by curator [GTRD, ReMap, TRRUST]; PMID 17612494, 29126285, 19763085, 27924024, 29087512
- E2F4 (E2F transcription factor 4): chromatin immunoprecipitation assay, inferred by curator [GTRD, ReMap, TRRUST]; PMID 29087512, 17612494, 29126285, 27924024
- MMACHC (metabolism of cobalamin associated C): chromatin immunoprecipitation assay, inferred by curator [GTRD, ReMap, TRRUST]; PMID 29126285, 29087512, 24011988, 27924024
